Organism: Homo sapiens
Source: ChEA3 tissue library, other lower GI
Content: genes co-expressed with the factor in samples of this tissue

Co-expressed genes (300):
SMIM22, MSX1, WFDC2, NPDC1, SVIP, HOXB7, TMSB10, SPA17, CFAP276, ARHGAP8, PIERCE1, RP3-454G6.2, COX17, CAPS, LRRC46, DMKN, TSTD1, PLPP2, DNAJB13, DLX6, NHERF2, SPOUT1, NAPSB, PSENEN, PCBD1,
CRIP2, RIIAD1, TUBB4B, TPPP3, ZMYND10, CCNO, ZDHHC12, KRTCAP3, TMEM190, CETN2, CRACR2B, DNALI1, CITED4, HOATZ, PHYHD1, CIMIP1, COA8, FOXA2, DNAI2, CIMAP3, KIF27, CAPSL, SDF2L1, CYB5A, OFD1,
EBP, HMGN3, FAM174B, IFI27, CFAP144, CFAP53, IFT27, NDUFA7, UCP2, ODAD4, PIR, OCEL1, SERINC2, MORN5, CFAP45, ECI1, HMGB3, MUC1, RNF8, KRT8P28, ID1, SPMIP6, ARRDC1, OCIAD2, MIF,
SLC25A35, CDK2AP2, ORMDL2, DHRS7B, CCDC78, SPAG4, RNASET2, HEY2, PRR34, SYNGR2, EMX2, DCXR, DYDC2, NDUFV3, RHPN1, CFAP77, CFAP65, HID1, ENDOG, MIEN1, ATP5F1E, MT-ND3, CCDC24, SPATA33, MTFP1,
ATP5IF1, RAD9A, ATP5ME, DYNLRB2, ANKRD66, ANKRD37, SULT2B1, ERLN, BSCL2, ROPN1L, DRC12, ZNF528, LARGE2, CIMIP2C, SRRM1, NDUFA3, MTCO2P22, MORN2, GMNN, C21orf58, DRC3, DNAI1, HOXB6, FHAD1, SAXO4,
TEKT2, HDHD3, GTF3C6, CIMIP2A, LIMS4, SPAG8, WDR93, HOXB5, KCNG1, TEKT1, TMA7, CRIP1, SYNE4, MRPL41, LRTOMT, RP11-435I10.4, CFAP126, RP11-467J12.4, RSPH1, DNAAF1, TMEM141, CFAP100, CIMAP1B, ASRGL1, TLCD1,
C19orf53, NUDT17, PSMG3, RIBC2, DENND6B, BCAP31, CIB1, DNAJC15, RAB25, HMGN1P38, SPACA9, SNTN, NEIL1, LDLRAD1, LRRC23, S100A11, HOXB8, UQCR10, MGST2, SPDEF, SYTL1, CHMP2A, ZMYND8, HNRNPM, NDUFC1,
PFDN6, CCDC170, CDHR4, KLHDC9, CLPTM1L, STXBP2, COQ4, BEX5, MFSD2A, SYF2, DPY30, AFMID, PPP1R13L, ATP5F1D, KIF22, SH3GLB2, LCN12, H2AC19, MRPS17, DNAAF4, UQCRQ, RIBC1, ZNF321P, BICDL2, BLOC1S1,
RASSF7, CST1, FOXJ1, DYNC2I1, ZRSR2, CUEDC1, BASP1P1, CARS2, PET100, LYPLA2, IFT54, NDUFC2-KCTD14, FAM81B, WDR38, TMEM134, TXNDC17, TM7SF2, TIPE1, MAGI1, DRC1, WWC1, VAMP8, SYCE1L, EDF1, TUBA4B,
SFTA2, EME1, CDK11B, MAPK9, RHEX, PAX2, UBL5, ARFIP2, SNRNP27, SRP14, CFAP57, BCAT2, CFAP251, CREB3L1, FOLR1, NOXA1, MVK, SPEF1, RUVBL2, VMAC, CPTP, KIF9, ASPSCR1, C1orf35, AP1M2,
CREB3L4, LRRC37A5P, LARP1B, TEKT4, CMTM7, GNG5, CABYR, SYAP1, CCDC33, AC006978.6, ID3, SEC11C, CYB561, HOXB4, CIMIP2B, XAB2, TMEM258, DRC7, HMGN5, ICA1, NARF, PKMYT1, CFAP298, FKBP2, GCAT,
NUDT14, MYL6B, DTX2, TMEM265, HMOX2, NCALD, TBCA, ATP6V0B, AL928654.7, H3-3A, SELENOS, CHAF1A, C11orf52, CCDC174, RALY, RSPH9, ARL4D, HSPBP1, MMACHC, BUD23, TALDO1, ASCC1, EIF4E2, COX7A2, POLR2I

Transcription factor: DLX5 (distal-less homeobox 5)
